autosomal recessive nonsyndromic deafness 70
Xenopus laevis, Alliance of Genome Resources disease annotations

An autosomal recessive nonsyndromic deafness that has material basis in mutation in the PNPT1 gene on chromosome 2p16.

Identifier: DOID:0110521
Synonyms: autosomal recessive deafness 70; autosomal recessive deafness 70, with or without adult-onset neurodegeneration; AUTOSOMAL RECESSIVE NONSYNDROMIC HEARING LOSS 70; DFNB70
Parent terms: is a autosomal recessive nonsyndromic deafness
Evidence codes: IEA electronic annotation

Associated genes (1):
- pnpt1.S (polyribonucleotide nucleotidyltransferase 1 S homeolog): implicated via orthology, IEA based on PNPT1 (Hsa)
